gamma-tubulin complex
Candidozyma auris, Gene Ontology annotations

A multiprotein complex composed of gamma-tubulin and other non-tubulin proteins. Gamma-tubulin complexes are localized to microtubule organizing centers, and play an important role in the nucleation of microtubules. The number and complexity of non-tubulin proteins associated with these complexes varies between species.

Identifier: GO:0000930
Parent terms: is a protein-containing complex; part of microtubule organizing center
Child terms with annotated genes: gamma-tubulin ring complex (2)
Aspect: cellular component
Evidence codes: IEA electronic annotation

Genes annotated directly (1):
- B9J08_003220: part of, IEA

Further genes annotated to more specific terms (1):
B9J08_005130
